# stomach

Organism: Homo sapiens
Source: Enrichr library Tissue Protein Expression from ProteomicsDB
Set type: proteins with high abundance in a cell line or tissue by mass spectrometry
Resource: https://www.proteomicsdb.org/

Genes (301):
ABCB8, ABCC3, ACOT11, ACP5, ADCK1, AFTPH, AGFG2, ALG3, ALG6, ALG8, ANKS4B, ANO1, AOAH, ARHGAP12, ATP10B, ATP7A, AXIN1, B4GALNT3, B4GALT4, BYSL, CACNA1G, CALML4, CARD19, CAV2, CBLIF,
CCDC102B, CCDC137, CCDC39, CCDC88B, CCDC88C, CCL19, CCNL1, CD1C, CDC23, CEBPZ, CEP250, CGA, CHLSN, CHRNA2, CIITA, CLTCL1, COL8A1, CPA5, CRYBG1, CXCL13, CYB5R4, DDX27, DDX47, DDX49, DDX52,
DGAT1, DHX33, DHX37, DNAAF2, DNAH10, DNAJB7, DOK3, DPY19L1, DUOX2, DZIP3, ECSIT, EMC4, EMG1, ENTPD4, EPB41L4B, EPN2, EPS8L3, ERAL1, ERBIN, ESCO2, ESPNL, ESRP1, ESRP2, EXPH5, FAM131A,
FAM135B, FAM177B, FBXL5, FEM1B, FGD2, FOXP1, FOXRED1, FUT3, GAD2, GADD45GIP1, GAN, GARRE1, GCNT3, GEN1, GRAMD4, GSDMB, GTF2E1, GTPBP4, H1-3, HERC3, HFE, HKDC1, HMGXB3, HMMR, HOOK2,
HS3ST4, HSP90AA4P, IFITM5, IKBKE, IMP3, INTS6L, INVS, IRS4, ITGA10, ITPKA, KATNA1, KATNB1, KCNIP2, KCTD9, KDM3A, KDM6B, KIAA0408, KIDINS220, KIF16B, KIF17, KIF1C, KIF4A, KRABD3, LIG4, LRP1B,
LRR1, LRRC53, LSR, LUZP2, MACROH2A2, MAGEB3, MALSU1, MAP2K7, MAP3K4, MAP7, MAU2, METTL15, METTL4, MFAP1, MGA, MICALL2, MKI67, MRGBP, MRPL20, MRPL44, MRPS15, MRPS21, MRPS9, MTMR3, MTO1,
MUC17, MUC2, MX2, MYH15, MYO1A, MYO1F, NCAPD2, NCAPG, NCAPH, NEDD1, NHSL3, NIP7, NLE1, NLRC5, NOL6, NOPCHAP1, NOXO1, NR1H3, NRK, NSMCE1, NSUN7, NYAP1, NYX, OR10T2, OR52N2,
ORC4, OTOP1, PABPC3, PABPC4L, PADI3, PARD3, PARVG, PCSK6, PDCD2L, PGAP1, PHACTR2, PI4K2B, PIGO, PIK3C2B, PKP4, PLEKHA7, PLEKHG5, PLXNA2, POP7, PPFIBP2, PPIG, PPP1R11, PPP2R2B, PPP3CC, PRDM10,
PRIM2, PRORP, PROX1, PRPF3, PRPF38B, PRPH, PRRC2B, PRSS56, PSAPL1, PTDSS1, PTK6, PTPN5, PTPRT, PTRH1, PWP2, RADX, RALGAPA2, RASAL2, RASAL3, RASGRF1, RASGRF2, RBL1, RBM28, RBM44, RBP2,
RGS3, RIT1, RMND1, RNF10, RNF13, RNF2, RNPS1, RPF2, RPGRIP1, RPUSD2, RRP1, RSF1, SAAL1, SCARF2, SEMA4D, SETD3, SH2D3A, SHROOM3, SLC20A2, SLC25A15, SLC26A9, SLC27A4, SLC35A2, SLC35B2, SLC4A3,
SLC6A18, SLC9A1, SMAD5, SMARCD1, SMG5, SNX8, SRPK1, STK35, STRBP, SYTL1, TAPT1, TARBP1, TCERG1L, TERT, TET2, TK1, TMCO4, TMEM147, TMEM181, TMEM63B, TMEM87B, TMPRSS6, TNNC1, TOX4, TPCN2,
TRAF2, TRIM69, TUBAL3, TUBGCP3, UBAP1L, UBE2C, UNC93B1, URI1, USP26, USP6NL, UTP15, UTP20, UTP25, UTP4, VWA2, WDR43, ZAP70, ZBTB48, ZC3H11A, ZC3H13, ZNF354B, ZNF362, ZNF436, ZNF761, ZNF786,
ZNRF2
